GO term: intermediate filament binding
Species: Bos taurus
Database: Gene Ontology annotations
Description: Binding to an intermediate filament, a distinct elongated structure, characteristically 10 nm in diameter, that occurs in the cytoplasm of higher eukaryotic cells. Intermediate filaments form a fibrous system, composed of chemically heterogeneous subunits and involved in mechanically integrating the various components of the cytoplasmic space.
Identifier: GO:0019215
Parent terms: is a binding
Child terms with annotated genes: keratin filament binding (6)
Aspect: molecular function
Evidence codes: IBA biological aspect of ancestor; IEA electronic annotation; ISS sequence or structural similarity

Genes annotated directly (4):
- NES (nestin): enables, IEA
- EPPK1 (epiplakin 1): enables, IEA
- MTM1 (myotubularin 1): enables, ISS
- SYNM (synemin): enables, IBA; IEA

Further genes annotated to more specific terms (5):
- KRT14 (keratin 14)
- SACK1H (scaffolding CK1 anchoring protein H)
- KRT74 (keratin 74)
- VIM (vimentin)
- SIRT1 (sirtuin 1)
